haltere disc
Drosophila melanogaster, FlyBase phenotype annotations (phenotypic class, or the anatomical structure affected)

Dorsal imaginal disc of the metathorax. Precursor of structure of the adult dorsal metathorax including the haltere.

Identifier: FBbt:00001779
Synonyms: dorsal metathoracic disc
Parent terms: is a dorsal thoracic disc; part of larval metathoracic segment

Genes whose perturbation gives this phenotype (26):
- abd-A (abdominal A): abd-A<Hab-1> PMID:1677904
- ash1 (absent, small, or homeotic discs 1): ash1<22> PMID:16882982
- did (diminished discs): did<1> PMID:17248839
- Dis3l2 (Dis3 like 3'-5' exoribonuclease 2): Dis3l2<12> PMID:33370287
- E(z) (Enhancer of zeste): E(z)<61> PMID:16882982; E(z)<5> PMID:17248839
- ex (expanded): ex<e1> PMID:8269855
- hyd (hyperplastic discs): hyd<1> (heat sensitive) PMID:402295; hyd<13> PMID:7958417
- InR (Insulin-like receptor): InR<93Dj-4> PMID:8603594; InR<E19> PMID:8603594; InR<93Dj-1> PMID:8603594
- l(2)gd1 (lethal (2) giant discs 1): l(2)gd1<1> PMID:4994924
- l(2)gl (lethal (2) giant larvae): l(2)gl<ts1> PMID:28305591
- mcd (microdiscs): mcd<1602> PMID:17248839
- mnd (minidiscs): mnd<1> PMID:17248839
- mxc (multi sex combs): mxc<1> PMID:9691040; mxc<16a-1> PMID:9691040
- myo (myoglianin): myo<Δ1> (larval stage) PMID:32633716
- Oda (Ornithine decarboxylase antizyme): Oda<lex47> PMID:12072471
- pcm (pacman): pcm<14> (third instar larval stage) PMID:25836675
- Pen (Pendulin): oho31<k14401b> (larval stage) PMID:7790349
- pygo (pygopus): pygo<S123> (larval stage, somatic clone) PMID:26312500
- qrt (quartet): qrt<1> PMID:17248839
- SmD3 (Small ribonucleoprotein particle protein SmD3): SmD3<k09037> PMID:12072471
- Ssdp (Sequence-specific single-stranded DNA-binding protein): Ssdp<L7> (larval stage, somatic clone) PMID:26312500
- trol (terribly reduced optic lobes): trol<G0271> PMID:12203732
- tws (twins): tws<47> PMID:8383623; tws<60> PMID:8383623
- vg (vestigial): vg<W>
- vn (vein): vn<ddd-3> PMID:6436086
- Vps2 (Vacuolar protein sorting 2): Vps2<2> (somatic clone - Minute background, third instar larval stage) PMID:23676709
